Currarino syndrome
Rattus norvegicus, Rat Genome Database disease ontology annotations

A syndrome characterized by anorectal malformations, a presacral mass, and partial sacral agenesis with intact first sacral vertebra that has material basis in heterozygous mutation in HLXB9 on chromosome 7q36.3.

Identifier: DOID:0111546
Synonyms: Currarino triad
Parent terms: is a autosomal dominant disease; is a syndrome; is a syringomyelia; is a Digestive System Abnormalities
Evidence codes: ISO sequence orthology

Genes annotated directly (2):
- Pcsk5 (proprotein convertase subtilisin/kexin type 5): ISO from CTD PMID:18519639
- Mnx1 (motor neuron and pancreas homeobox 1): ISO from CTD; ISO from OMIM; ISO from ClinVar PMID:10631160
